protein alpha-1,2-demannosylation
Homo sapiens, Harmonizome dataset GO Biological Process Annotations 2025

Link: http://amigo.geneontology.org/amigo/term/GO:0036508
Set type: biological process
Association: gene-biological process associations from curated gene annotations
Measurement: association by literature curation

Genes (14):
- AMFR (autocrine motility factor receptor)
- MAN1A1 (mannosidase alpha class 1A member 1)
- MAN1A2 (mannosidase alpha class 1A member 2)
- MAN1B1 (mannosidase alpha class 1B member 1)
- MAN1C1 (mannosidase alpha class 1C member 1)
- MARCHF6 (membrane associated ring-CH-type finger 6)
- RNF103 (ring finger protein 103)
- RNF139 (ring finger protein 139)
- RNF185 (ring finger protein 185)
- RNF5 (ring finger protein 5)
- SYVN1 (synoviolin 1)
- TRIM13 (tripartite motif containing 13)
- UGGT1 (UDP-glucose glycoprotein glucosyltransferase 1)
- UGGT2 (UDP-glucose glycoprotein glucosyltransferase 2)
